Erbb2 tyrosine kinase receptor (HER2)
Therapeutic Target Database, successful target

Gene: ERBB2
Synonyms: p185erbB2; Tyrosine kinase-type cell surface receptor HER2; Receptor tyrosine-protein kinase erbB-2; Proto-oncogene c-ErbB-2; Proto-oncogene Neu; NGL; NEU; Metastatic lymph node gene 19 protein; MLN19; MLN 19; HER2; CD340
Class: Kinase
EC number: EC 2.7.10.1
Function: Protein tyrosine kinase that is part of several cell surface receptor complexes, but that apparently needs a coreceptor for ligand binding. Essential component of a neuregulin-receptor complex, although neuregulins do not interact with it alone. GP30 is a potential ligand for this receptor. Regulates outgrowth and stabilization of peripheral microtubules (MTs). Upon ERBB2 activation, the MEMO1-RHOA-DIAPH1 signaling pathway elicits the phosphorylation and thus the inhibition of GSK3B at cell membrane. This prevents the phosphorylation of APC and CLASP2, allowing its association with the cell membrane. In turn, membrane-bound APC allows the localization of MACF1 to the cell membrane, which is required for microtubule capture and stabilization.

Drugs by highest clinical status
Approved: Margetuximab; Trastuzumab; Tucatinib; Pertuzumab (inhibitor); Masoprocol (modulator); BIBW 2992 (inhibitor); NERATINIB MALEATE (antagonist); Dacomitinib (antagonist); Lapatinib (inhibitor); Merimepodib (inhibitor)
Phase 3: NeuVax; Nelipepimut S (inhibitor); PF-05280014 (antagonist); Trastuzumab-DM1; SYD985; Bevacizumab + Trastuzumab; Taxol/Paraplatin/Herceptin (inhibitor); HKI-272 (inhibitor)
Phase 2/3: Varlitinib (modulator)
Phase 2: DN24-02 (modulator); HER-2 Protein AutoVac (inhibitor); Her2-targeted autologous T-cell therapy (inhibitor); AZD8931 (inhibitor); CP-724714 (inhibitor); MGAH22 (modulator); MCLA-128 (antagonist); Anti-CD3 and anti-Her2/neu bispecific antibody-armed activated T cells; MM-111 (modulator); HER2/neu peptide vaccine; MRG002; KN026; HM-78136B (inhibitor); Pazopanib + Tyverb/Tykerb (inhibitor); BMS-599626 (inhibitor); Zenocutuzumab; Tarloxotinib; Ertumaxomab; CI-1033 (inhibitor)
Phase 1/2: AU105 (immunomodulator); HER-2-targeting CAR T Cells (car-t-cell-therapy); ABY-025 (enhancer); Anti-HER2 CAR-T (car-t-cell-therapy); AVX901 (inhibitor); AGN-208397 (inhibitor); CART-HER-2 (car-t-cell-therapy); A166; TAS-0728; Zenocutuzomab; BDTX-189; ISB 1302; Sym013 (inhibitor)
Phase 1b: S-222611 (inhibitor)
Phase 1: TAK-285 (inhibitor); MVA HER-2 AutoVac; HER2-specific T cells (car-t-cell-therapy); CAR-T Cells targeting HER2 (car-t-cell-therapy); MM-302 (modulator); MEDI4276 (modulator); Zemab; VM-206; CAR-T cells targeting HER2 (car-t-cell-therapy); ARRY-380 (modulator); TrasGEX; HER2-CAR T Cells (car-t-cell-therapy); HER2p63-71 peptide vaccine; HER2-specific CAR T cell (car-t-cell-therapy); DZD1516; BB-1701; BAY 2701439; AIP-303; NJH395; ZW49; MBS301; ACE1702; MT-5111; GQ1001; MB-103; TT16; Cipatinib (modulator); GBR1302; Recombinant human Erbb3 fragment therapeutic tumor vaccine; CUDC-101 (modulator); M802; SBT6050; SAR443216; Runimotamab; Runimotamab; JNJ-26483327 (inhibitor)
Discontinued in Phase 2: Her-2-Bi-armed ATC
Discontinued in Phase 1: TAK165 (inhibitor)
Preclinical: 227Th-labelled HER2-TTC
Terminated: GW-974 (inhibitor)
Investigative: (1-Benzyl-1H-indazol-5-yl)-quinazolin-4-yl-amine (inhibitor); TA1-RTA (binder); (1-Benzyl-1H-indol-5-yl)-quinazolin-4-yl-amine (inhibitor); Redoxal; PF 5208766 (modulator); YH012
